Mammillary body
Mus musculus, Enrichr library Allen Brain Atlas

Set type: genes expressed above or below the brain average in a brain structure
Resource: http://www.brain-map.org/

Up-regulated or higher (301):
Aadac, Aadat, Abca13, Abcc9, Accs, Acrv1, Actl7b, Adamts2, Adcyap1, Adm, Afm, Aif1l, Aimp2, Akr1b10, Aldh16a1, Alg9, Alppl2, Amdhd2, Anxa13, Anxa4, Arg1, Arhgap17, Arhgap6, Arl6, Arpc1b,
Asb4, Asb9, Ascl2, Asf1b, Axl, B4galt4, Baiap2l1, Bgn, Birc5, Bloc1s1, Bsx, Btn2a2, C10ORF128, C1d, C1qtnf6, C2, C2ORF49, C2ORF68, C3ORF52, C6ORF211, C8ORF37, Cacng1, Calcrl, Calr3, Caps2,
Cartpt, Catsper3, Cav1, Ccl19, Ccl2, Ccn4, Ccnb1, Ccne2, Cd180, Cd320, Cd44, Cd5l, Cd74, Cd86, Cdc42ep5, Cdca7, Cdk20, Cenpq, Cetn3, Cfb, Chpt1, Chrdl1, Chrm5, Chtf18, Cideb,
Clcc1, Cldn10, Cldn8, Cln3, Cmklr2, Col5a2, Cox16, Cp, Crebzf, Crip1, Crip3, CSHL1, Csn2, Cst11, Cst5, Ctsk, Ctsz, Ctxn2, Cul7, Cxcl10, Cxcl13, Cpn1, Cyp26a1, Cyp39a1, D2hgdh,
Dapk2, Degs2, Dnajc16, Dnase1l3, Dock7, Duoxa1, DUSP13, Eddm3b, Edem1, Egf, Eml6, Emp3, Enkur, Ephx3, Ercc8, Etaa1, Exoc6, Exosc3, F3, Fam76b, Fastkd5, Fbln1, Fcgrt, Fgb, Fgfr4,
Foxb1, Foxl1, Frg1, G3bp1, G6pc1, Gast, Gemin4, Gfpt2, Ghrhr, Gin1, Gjd4, Gls, Gpr142, Gpr174, Gpr22, Gpx7, Gpx6, Grm2, Gucy2c, Hand1, Hdc, Hes7, Hgd, Hhat, Hoxd10, Hpx,
Hsd17b2, Htr6, Hyal1, Igbp1, Igf2, Ikzf1, Il13ra1, Il20rb, Il4ra, Il6ra, Impa2, Isl2, Itln1, Katna1, Kif18b, Krt14, Lair1, Lamb2, Lgals3, Lmbr1l, Lox, Lrch1, Lrrc42, Lysmd3, Magel2,
Masp2, Mctp1, Me2, Meox1, Miox, Mkrn1, Mogat2, Morn3, Mpzl2, Mybpc2, Myh7, Myl12b, Myl9, Mylk, Myocd, Myom3, Mypn, Nipsnap3a, Nkain4, Nkpd1, Nlrx1, Noxo1, Nufip1, Nup155, Nupr1,
Nxph4, Or1d2, Or52d1, Or6s1, P2ry14, P3h1, Pard6g, Parvg, Pdgfrb, Pdia5, Pdik1l, Pdilt, Peli2, Ggt1, PIH1D3, Pilra, Pitx2, Plac1, Plcb3, Plek2, Pold2, Postn, Prss50, Psmg2, Ptpn6,
Pts, Pwp1, Rbmx2, Retn, Rfx7, Rnase9, Rnf139, Rnf170, Rnf38, Rpl12, Rpl37, Rpp21, Rtp2, Ryr3, S100a6, Sardh, Sav1, Sec31b, Sell, Sema4a, Serpina11, Serping1, Sla2, Slamf1, Slc16a10,
Slc17a2, Slc18a2, Slc25a24, Slc35h1, Slc5a11, Slc5a12, Slc67a1, Slc7a6os, Smad2, Smpd2, Sncaip, Snx11, Spaca7, Spon2, Stab1, Stk4, SULT1C3, Suv39h2, Sytl4, Tap2, Tbc1d8b, Tbrg4, Tgfbr1, Tigd3, Timp1,
Tm9sf4, Tmem79, Tmem95, Tmem97, Tmprss11d, Tnfrsf11b, Trim56, TTC30A, Ttll12, Txnip, Txnrd2, UGT2B28, Uhrf1, Unc119, Upk1b, Vkorc1, Vtn, Vwa1, Wdr55, Wee2, Wfdc1, Wif1, Zbp1, Zfp346, Zg16

Down-regulated or lower (300):
2510039O18Rik Abcc5 Abcg1 Abo Acad11 Acox3 Adgrl1 Adra1a Ahcyl1 Akr1e1 Aldh5a1 Ap4s1 Por Arhgef11 Arid5b Asprv1 Asxl2 Atp2b2 ATP5J2-PTCD1 Atp5mk Bag5 Bcl2l15 Bcor BOD1L1 Bsn
C14ORF80 C16ORF46 C19ORF10 C19ORF18 C2ORF43 C3ORF20 Cacng2 Ccdc87 Ccdc91 Ccdc92 Cct5 Cdk8 Cdkn2a Cep295 Cfap53 Chka Chst2 Clcn2 Clpp Cops8 Cplx1 Cpne4 Crb2 Crebbp Cse1l
Ctr9 Cul9 Dcaf15 Ddhd2 Ddx28 Dffb Dgki Diaph1 Dixdc1 Dnajb14 Ecscr Eif5b Entpd7 Entrep2 Extl2 Fam135b Fbxl15 Fbxo7 Fbxw7 Fem1c Fkbp2 Glcci1 Gmppa Golga1 Gopc
Gpatch1 Gpr135 Gria3 Gtf3c6 Gtpbp2 Haao Hmx2 Hsf1 Htr1b Id4 Ier5l Igf1r Il18rap Impa1 Insig2 Ipo7 Irf2bp1 Isg20l2 Jmjd1c Kcnab1 Kcnq3 Kctd2 Rbp2 Khnyn KIAA1244
Kif3c Klf12 Klf13 Klhdc1 Krt12 Lgi1 Lgmn Lin7b Lmbrd2 Lmtk2 LOC101928220 Lrrn4 Lrrfip1 Lysmd1 Map2k7 Max Med16 Meis2 Mettl1 Mnat1 Mpdz Mrpl34 Mrpl44 Mrpl49 Mrpl9
Msh3 Mtdh Mtif3 Mtor Mtpap Mypop Nat10 Ncapd3 Ndufa8 Ndufb11 Ndufb6 Nell1 Neo1 Net1 Nit1 Nol9 Nploc4 Npm2 Nptx1 Nqo1 Nsmce3 Nsun7 Nt5m Nudt19 Nup188
Nup62 Nup85 Oaz3 Olfm4 Ormdl2 Paqr9 Park7 Parp1 Pask Pbrm1 Pccb Pcdhb6 Pdcd10 Pde10a Pds5a Pdzd2 Peds1 Pgp Phospho1 Piwil2 Plekhg4 Plpbp Pnpla5 Polg Polr1e
Ppm1h Ppm1l Ppp2r5e Ppp4r4 Ppp5c Pqbp1 Prdm10 Preb Prkag1 Prpf39 Prss46 Psmd6 Psme2 Ptges Rab10 Rab11fip2 Rab33b Ralgps1 Rassf3 Dsc1 Pan2 Reg3a Retreg3 Rhob Rims1
Ripor1 Rnaseh2c Rnf157 Rnf220 Rnf25 Rnf4 Robo3 Rpf1 Rpp30 Rprd2 Rps19bp1 Rps6ka1 Ruvbl2 Safb2 Sall2 Scfd1 Scube2 Sec23ip Sel1l Sertad2 Aig1 Sgcb Sgsh Shisa6 Slc17a7
Dda1 Slc25a16 Slc26a9 Slc32a1 Slc45a1 Slc45a4 Smc3 Sowahd Spry3 Spsb3 Srgap2 Stac Stap1 Star Stim2 Stk10 Rp2 Susd4 Tbc1d30 Tdp2 Tent4a Tesc Tfap2a Thsd7a Timm44
Tlk1 Tlx3 Tmem129 Tmem14a Tmem170 Tmem35a Tmem86b Tnfrsf13b Togaram1 Tpm3 Trappc3 Trappc8 Trim35 Trp73 Trpa1 Trpv2 Tsks Ttc33 Ttc39b Ttll4 Tyw1 Ube4b Ubqln4 Ubxn4 Ucn
Ufm1 Unc50 Upk3a Usp31 Usp44 Uxs1 Vgll3 Virma Wdfy1 Wdr7 Wdr82 Wwc2 Xk Yeats2 Ykt6 Zfp112 Zfp212 Zfp367 Zfp385b Zfp553 Zfp608 Zfp775 Zfp804a ZNF597 ZNF839
